Set: Morphologically Altered Structure
Species: Homo sapiens
Database: Harmonizome dataset DisGeNET Gene-Disease Associations
Link: https://www.disgenet.org/browser/0/1/0/C1260954
Set type: disease
Association: gene-disease associations curated from genetic association studies
Measurement: genetic association by data aggregation from genome-wide association and other genetic association studies

Genes (42):
- COL2A1 (collagen type II alpha 1 chain)
- OCLN (occludin)
- RNF19A (ring finger protein 19A, RBR E3 ubiquitin protein ligase)
- NEDD9 (neural precursor cell expressed, developmentally down-regulated 9)
- VEGFA (vascular endothelial growth factor A)
- FXYD5 (FXYD domain containing ion transport regulator 5)
- ANXA5 (annexin A5)
- CXCR4 (C-X-C motif chemokine receptor 4)
- PIK3CD (phosphatidylinositol-4,5-bisphosphate 3-kinase catalytic subunit delta)
- CTNNB1 (catenin beta 1)
- PVALB (parvalbumin)
- MAP2 (microtubule associated protein 2)
- PIK3CG (phosphatidylinositol-4,5-bisphosphate 3-kinase catalytic subunit gamma)
- EIF3K (eukaryotic translation initiation factor 3 subunit K)
- ADAMTS5 (ADAM metallopeptidase with thrombospondin type 1 motif 5)
- FN1 (fibronectin 1)
- SPDEF (SAM pointed domain containing ETS transcription factor)
- GLI1 (GLI family zinc finger 1)
- FOXQ1 (forkhead box Q1)
- MMP13 (matrix metallopeptidase 13)
- PTEN (phosphatase and tensin homolog)
- CRK (CRK proto-oncogene, adaptor protein)
- DAB2 (DAB adaptor protein 2)
- HPX (hemopexin)
- EFNB3 (ephrin B3)
- MMP14 (matrix metallopeptidase 14)
- HGF (hepatocyte growth factor)
- EGF (epidermal growth factor)
- SFRP4 (secreted frizzled related protein 4)
- AHSA1 (activator of HSP90 ATPase activity 1)
- AIMP2 (aminoacyl tRNA synthetase complex interacting multifunctional protein 2)
- MAPK14 (mitogen-activated protein kinase 14)
- PIK3CB (phosphatidylinositol-4,5-bisphosphate 3-kinase catalytic subunit beta)
- MYOG (myogenin)
- CASP3 (caspase 3)
- AQP5 (aquaporin 5)
- PIK3CA (phosphatidylinositol-4,5-bisphosphate 3-kinase catalytic subunit alpha)
- POLDIP2 (DNA polymerase delta interacting protein 2)
- VIM (vimentin)
- GRAP2 (GRB2 related adaptor protein 2)
- SOX9 (SRY-box transcription factor 9)
- MAPK1 (mitogen-activated protein kinase 1)
